NNK1
Saccharomyces cerevisiae, YeastEnrichr library PPI Hubs BioGRID 2018

Set type: interaction partners of the named gene

Genes (67):
ADD37, ARC1, BMH1, BMT5, CCR4, CCW22, COX10, CRZ1, CUP9, ESL1, FRT2, GAL80, GDH2, GPH1, HEK2, HPR1, HRR25, HSP12, HSP82, ISW1, KOG1, LAA2, LST8, MCK1, MDJ1,
MLP2, MTW1, NAB2, NDJ1, NGR1, PCK1, PDI1, PDP3, PHB2, PKP2, PUF3, RCM1, RGD2, RNH70, RPN1, RRP5, SAS10, SDS3, SEC23, SEC24, SES1, SKO1, STB2, TCO89, TOP1,
TOR1, TOR2, TPK1, TPK3, TRM13, UBP9, UGA4, URE2, VHR2, VPS35, YCH1, YGR038C-A, YHR131C, YML096W, YOL163W, YPR063C, YPR203W
